# autoimmune hepatitis

Organism: Drosophila melanogaster
Source: Alliance of Genome Resources disease annotations
Evidence codes: IEA electronic annotation

An autoimmune disease of gastrointestinal tract that results in inflammation located in liver caused by the body's immune system attacking the liver cells.

Associated genes (5):
- Cyp18a1 (Cytochrome P450 18a1): implicated via orthology, IEA based on CYP2D6 (Hsa)
- ERp60 (Endoplasmic reticulum p60): implicated via orthology, IEA based on PDIA3 (Hsa), Pdia3 (Rno)
- Hr96 (Hormone receptor-like in 96): implicated via orthology, IEA based on VDR (Hsa)
- Ras85D (Ras oncogene at 85D): implicated via orthology, IEA based on HRAS (Hsa)
- zfh2 (Zn finger homeodomain 2): marker via orthology, IEA based on ZFHX3 (Hsa)

Identifier: DOID:2048
Synonyms: autoimmune chronic active hepatitis; autoimmune chronic hepatitides; Autoimmune Chronic Hepatitis; autoimmune hepatitides; autoimmune hepatitis with centrilobular necrosis
Parent terms: is a autoimmune disease of gastrointestinal tract; is a Chronic Hepatitis
